Organism: Homo sapiens
Source: Enrichr library Rare Diseases AutoRIF Gene Lists
Set type: genes associated with a disease
Resource: https://amp.pharm.mssm.edu/geneshot/

Genes (101):
ABL1, ALK, ATM, BAD, BAX, BCL10, BCL2, BCL2L1, BCL6, BCR, BMI1, BRAF, BRD4, BTK, C3, CARD11, CARS1, CASP3, CASP8, CCND1, CCR4, CD19, CD2, CD22, CD274,
CD28, CD34, CD38, CD4, CD40, CD44, CD5, CD68, CD7, CD79A, CD79B, CDKN1A, CDKN2A, CXCL12, CXCL13, CXCR4, EFS, EGFR, EML4, ETV6, EZH2, FAS, FLT3, FOXP1, FOXP3,
GAN, HDC, HP, IKZF1, IL10, IL6, IRF4, ITCH, JAK1, JAK2, JAK3, KIT, KRAS, KY, LMO2, MALT1, MCL1, MDM2, MKI67, MTOR, MUM1, MYC, MYD88, NODAL, NOTCH1,
NRAS, NRM, PAX5, PDCD1, PIK3CA, PIM1, PML, POLE, PPL, PRDM1, PRL, PTEN, REN, RHO, ROS1, RUNX1, SCT, SRC, SSB, STAT1, STAT3, SYK, TLE5, TNF, TNFAIP3,
TP53

Set: Primary malignant lymphoma
